Gene set: ARP9
Species: Saccharomyces cerevisiae
Database: YeastEnrichr library PPI Hubs BioGRID 2018
Set type: interaction partners of the named gene

Genes (57):
SNF5, RTT102, RSC9, RSC6, CMR1, UBC9, RSC1, NAB2, SFH1, SNF2, SWP82, GCN5, GAL11, HHF2, SGF73, ARP7, MED7, CRM1, TIF4631, TAF14, RSC3, LDB7, RSC58, STH1, HHT2,
SIZ1, RVB1, PUF3, RSC2, CFT1, PRP43, DSN1, MMS22, ORC1, CTA1, SSB2, MOT1, HHF1, SWI1, HTL1, RTG3, RSC8, NPL6, SNF6, RPB3, ISW1, SRB4, HHT1, SWI3, SPT10,
YTA7, SNF12, SNF11, SIR3, RPC82, TAF5, RSC4
